abnormal lymph node T cell domain morphology
Mus musculus, Mouse Genome Informatics, Mammalian Phenotype annotations of single-gene genotypes

any structural anomaly of the paracortex and interfollicular cortex of the lymph node in which T lymphocytes home to survey dendritic cells; T lymphocytes proliferate in the paracortex and enlarge it but do not produce structures analogous to germinal centers

Identifier: MP:0002347
Synonyms: abnormal lymph node deep cortex morphology; abnormal lymph node T cell dependent paracortex morphology; abnormal lymph node T-cell domain morphology
Parent terms: is a abnormal lymph node cortex morphology

Genes whose perturbation gives this phenotype (6):
- Ccl21a (C-C motif chemokine ligand 21 (serine)): plt/plt PMID:9022021
- Ccr7 (C-C motif chemokine receptor 7): Ccr7<tm1Rfor>/Ccr7<tm1Rfor> PMID:10520991
- Cd4 (CD4 antigen): Cd4<del>/Cd4<del> PMID:9521047
- Cebpb (CCAAT/enhancer binding protein beta): Cebpb<tm1Vpo>/Cebpb<tm1Vpo> PMID:7744000
- Foxn1 (forkhead box N1): Foxn1<nu>/Foxn1<nu> PMID:5784127
- Foxp3 (forkhead box P3): Foxp3<sf>/Y PMID:2053595
